Organism: Mus musculus
Source: miEAA, NPInter mature

microRNAs (75):
mmu-miR-105 mmu-miR-106a-5p mmu-miR-106b-3p mmu-miR-125b-1-3p mmu-miR-135a-5p mmu-miR-135b-5p mmu-miR-136-3p mmu-miR-154-3p mmu-miR-17-3p mmu-miR-181a-5p mmu-miR-181b-5p mmu-miR-181c-5p mmu-miR-181d-5p mmu-miR-1839-3p mmu-miR-186-3p mmu-miR-1b-5p mmu-miR-20a-3p mmu-miR-20b-3p mmu-miR-26a-5p mmu-miR-26b-3p mmu-miR-27b-3p mmu-miR-28a-3p mmu-miR-290a-3p mmu-miR-291a-3p mmu-miR-291b-3p
mmu-miR-292a-3p mmu-miR-294-3p mmu-miR-295-3p mmu-miR-296-3p mmu-miR-297a-3p mmu-miR-297b-3p mmu-miR-297c-3p mmu-miR-300-3p mmu-miR-302a-3p mmu-miR-302b-3p mmu-miR-302d-3p mmu-miR-30a-3p mmu-miR-30b-3p mmu-miR-30c-2-3p mmu-miR-30d-5p mmu-miR-30e-3p mmu-miR-335-3p mmu-miR-350-3p mmu-miR-384-3p mmu-miR-433-3p mmu-miR-466a-3p mmu-miR-466b-3p mmu-miR-466c-3p mmu-miR-466d-3p mmu-miR-466e-3p
mmu-miR-467a-3p mmu-miR-467b-3p mmu-miR-467c-5p mmu-miR-467d-3p mmu-miR-467e-3p mmu-miR-467g mmu-miR-468-3p mmu-miR-485-3p mmu-miR-543-3p mmu-miR-6383 mmu-miR-664-3p mmu-miR-669e-5p mmu-miR-669m-3p mmu-miR-693-3p mmu-miR-698-3p mmu-miR-708-3p mmu-miR-717 mmu-miR-743a-3p mmu-miR-743b-3p mmu-miR-7a-1-3p mmu-miR-7b-5p mmu-miR-802-5p mmu-miR-878-3p mmu-miR-9-3p mmu-miR-93-3p

microRNA set: Ahnak
